destiny
Homo sapiens, Harmonizome dataset GeneRIF Biological Term Annotations

Set type: biological term
Association: gene-biological term associations from literature-supported statements describing functions of genes
Measurement: association by literature curation

Genes (9):
- MIR494 (microRNA 494)
- TEX14 (testis expressed 14, intercellular bridge forming factor)
- PRKCD (protein kinase C delta)
- BCL2 (BCL2 apoptosis regulator)
- BIRC5 (baculoviral IAP repeat containing 5)
- MMP14 (matrix metallopeptidase 14)
- DIABLO (diablo IAP-binding mitochondrial protein)
- BAX (BCL2 associated X, apoptosis regulator)
- RPS3 (ribosomal protein S3)
